Organism: Mus musculus
Source: miEAA, GO Annotations indirect mature

microRNAs (9):
mmu-miR-181a-5p, mmu-miR-466a-5p, mmu-miR-466p-5p, mmu-miR-466d-5p, mmu-miR-466l-5p, mmu-miR-466e-5p, mmu-miR-466i-5p, mmu-miR-466k, mmu-miR-1187

microRNA set: epidermal growth factor receptor signaling pathway via I-kappaB kinase/NF-kappaB cascade (GO:0038168)
